Organism: Homo sapiens
Source: Enrichr library BioPlex 2017
Set type: proteins that physically interact with the named protein or belong to its complex
Resource: http://bioplex.hms.harvard.edu/

Genes (24):
- ATP6V0A2 (ATPase H+ transporting V0 subunit a2)
- BCAM (basal cell adhesion molecule (Lutheran blood group))
- GPR21 (G protein-coupled receptor 21)
- LGALS9 (galectin 9)
- MARCKSL1 (MARCKS like 1)
- MBLAC2 (metallo-beta-lactamase domain containing 2)
- MTUS2 (microtubule associated scaffold protein 2)
- MUC1 (mucin 1, cell surface associated)
- NMUR2 (neuromedin U receptor 2)
- NRN1 (neuritin 1)
- P2RY1 (purinergic receptor P2Y1)
- PTGIR (prostaglandin I2 receptor)
- PTH1R (parathyroid hormone 1 receptor)
- SEMA7A (semaphorin 7A (JohnMiltonHagen blood group))
- SLC17A2 (solute carrier family 17 member 2)
- SLC34A2 (solute carrier family 34 member 2)
- SLC39A12 (solute carrier family 39 member 12)
- SLC60A1 (solute carrier family 60 member 1)
- STS (steroid sulfatase)
- TMEM107 (transmembrane protein 107)
- TMEM185A (transmembrane protein 185A)
- TMEM63A (transmembrane protein 63A)
- UPK1A (uroplakin 1A)
- ZACN (zinc activated ion channel)

Gene set: ATP11C
